# ABprpaapppp

Organism: Caenorhabditis elegans
Source: WormBase anatomy annotations

embryonic cell

Genes expressed here (4):
- ten-1 (EGF-like domain-containing protein;Teneurin-1;Tox-GHH domain-containing protein): WBPaper00025239
- elt-6 (Transcription factor elt-6): WBPaper00004833
- egl-18 (Putative transcription factor egl-18): WBPaper00004833
- hcp-3 (Histone H3-like centromeric protein hcp-3): uncertain, WBPaper00005281

Identifier: WBbt:0006508
Parent terms: is a embryonic cell
